competitive fitness: decreased (part 11 of 27)
Saccharomyces cerevisiae S288C, Saccharomyces Genome Database phenotype annotations

The ability of a mutant strain to grow or survive under conditions of direct competition with wild type or other mutants.

Child terms with annotated genes: competitive fitness: decreased (ethanol) (1102); competitive fitness: decreased (nystatin) (126); competitive fitness: decreased (sodium chloride) (94); competitive fitness: decreased (galactose) (20); competitive fitness: decreased (glucitol) (15)

Genes whose perturbation gives this phenotype, continued:
- MDM12: null, homozygous diploid, competitive growth, YPD, Relative fitness score: 0.826 PMID:15716499; null, homozygous diploid, competitive growth, YPD PMID:23103169; null, homozygous diploid, competitive growth, glycerol medium (YPG) PMID:23103169; 3 more
- MDM20: null, homozygous diploid, competitive growth, YPD, Relative fitness score: 0.86 PMID:15716499; null, homozygous diploid, competitive growth, YPD PMID:23103169; null, homozygous diploid, competitive growth, glycerol medium (YPG) PMID:23103169; 3 more
- MDM30: null, homozygous diploid, competitive growth, YPD, Relative fitness score: 0.93 PMID:15716499; null, homozygous diploid, competitive growth, YPD (16 h) PMID:16738548; null, competitive growth, minimal medium, Relative fitness score: 0.998 PMID:18622397; 4 more
- MDM31: null, homozygous diploid, competitive growth, YPD, Relative fitness score: 0.843 PMID:15716499; null, homozygous diploid, competitive growth, YPD PMID:23103169; null, homozygous diploid, competitive growth, glycerol medium (YPG) PMID:23103169; 2 more
- MDM34 (ERMES complex subunit MDM34): null, homozygous diploid, competitive growth, YPD, Relative fitness score: 0.838 PMID:15716499; null, homozygous diploid, competitive growth, YPD (16 h) PMID:16738548; null, competitive growth, minimal medium, Relative fitness score: 0.812 PMID:18622397; 5 more
- MDM35: null, systematic mutation set, synthetic medium (minimal +his/leu/ura medium) PMID:12140549; null, homozygous diploid, competitive growth, YPD, Relative fitness score: 0.873 PMID:15716499; null, homozygous diploid, competitive growth, YPD (16 h) PMID:16738548; 5 more
- MDM36 (Mdm36p): null, competitive growth, minimal medium, Relative fitness score: 0.993 PMID:18622397
- MDM38: null, homozygous diploid, competitive growth, YPD, Relative fitness score: 0.951 PMID:15716499; null, competitive growth, minimal medium, Relative fitness score: 0.968 PMID:18622397; overexpression, competitive growth, decreased abundance within the barFLEX overexpression collection arrayed after 20 generations of poo PMID:23050238; 3 more
- MDR1: null, competitive growth, minimal medium, Relative fitness score: 0.95 PMID:18622397; null, homozygous diploid, competitive growth, synthetic oak exudate medium (OAK) PMID:23103169
- MDS3: null, competitive growth, minimal medium, Relative fitness score: 0.992 PMID:18622397; null, homozygous diploid, competitive growth, rich medium (YPD) w/6% ethanol (ETH) PMID:23103169; null, homozygous diploid, competitive growth, synthetic complete medium (SC) PMID:23103169; 1 more
- MDV1: null, homozygous diploid, competitive growth, conditions that mimic Phase II of a batch fermentation (equi PMID:24040173
- MDY2 (Mdy2p): null, competitive growth, minimal medium, Relative fitness score: 0.976 PMID:18622397; null, homozygous diploid, competitive growth, glycerol medium (YPG) PMID:23103169; null, homozygous diploid, competitive growth, rich medium (YPD) w/6% ethanol (ETH) PMID:23103169; 2 more
- MEC3: null, competitive growth, minimal medium, Relative fitness score: 0.985 PMID:18622397; null, homozygous diploid, competitive growth, rich medium (YPD) w/6% ethanol (ETH) PMID:23103169; null, homozygous diploid, competitive growth, synthetic complete medium (SC) PMID:23103169
- MED1: null, homozygous diploid, competitive growth, YPD, Relative fitness score: 0.931 PMID:15716499; null, homozygous diploid, competitive growth, YPD (16 h) PMID:16738548; null, competitive growth, minimal medium, Relative fitness score: 0.774 PMID:18622397; 4 more
- MED4: reduction of function, competitive growth, minimal medium, Relative fitness score: 0.992 PMID:18622397
- MED7: reduction of function, competitive growth, minimal medium, Relative fitness score: 0.992 PMID:18622397
- MED8 (RNA polymerase II mediator complex subunit MED8): reduction of function, competitive growth, minimal medium, Relative fitness score: 0.985 PMID:18622397
- MEF1: null, homozygous diploid, competitive growth, YPD, Relative fitness score: 0.679 PMID:15716499; null, homozygous diploid, competitive growth, YPD (16 h) PMID:16738548; null, homozygous diploid, competitive growth, YPD PMID:23103169; 4 more
- MEF2: null, heterozygous diploid, competitive growth, YPD, Relative fitness score: 0.938 PMID:15716499; null, homozygous diploid, competitive growth, YPD, Relative fitness score: 0.808 PMID:15716499; null, homozygous diploid, competitive growth, YPD PMID:23103169; 3 more
- MEH1: null, systematic mutation set, synthetic medium (synthetic complete - trp medium) PMID:12140549; null, homozygous diploid, competitive growth, YPD, Relative fitness score: 0.944 PMID:15716499; null, homozygous diploid, competitive growth, YPD (16 h) PMID:16738548; 6 more
- MEP1: null, competitive growth, minimal medium, Relative fitness score: 0.991 PMID:18622397
- MEP2: null, homozygous diploid, competitive growth, synthetic oak exudate medium (OAK) PMID:23103169
- MEP3: null, competitive growth, minimal medium, Relative fitness score: 0.988 PMID:18622397; null, homozygous diploid, competitive growth, synthetic complete medium (SC) PMID:23103169
- MES1: overexpression, competitive growth, decreased abundance within the barFLEX overexpression collection arrayed after 20 generations of poo PMID:23050238
- MET1: null, systematic mutation set, synthetic medium (minimal +his/leu/ura medium) PMID:12140549
- MET10: null, homozygous diploid, competitive growth, synthetic complete medium (SC) PMID:23103169
- MET12: null, competitive growth, minimal medium, Relative fitness score: 0.991 PMID:18622397; null, homozygous diploid, competitive growth, synthetic oak exudate medium (OAK) PMID:23103169
- MET13: null, systematic mutation set, synthetic medium (minimal +his/leu/ura medium) PMID:12140549; overexpression, competitive growth, decreased abundance within the barFLEX overexpression collection arrayed after 20 generations of poo PMID:23050238; null, homozygous diploid, competitive growth, synthetic complete medium (SC) PMID:23103169; 1 more
- MET14: null, competitive growth, minimal medium, Relative fitness score: 0.999 PMID:18622397; null, homozygous diploid, competitive growth, rich medium (YPD) w/6% ethanol (ETH) PMID:23103169
- MET16: null, competitive growth, minimal medium, Relative fitness score: 0.948 PMID:18622397; null, homozygous diploid, competitive growth, glycerol medium (YPG) PMID:23103169
- MET17: null, systematic mutation set, synthetic medium (minimal +his/leu/ura medium) PMID:12140549; null, competitive growth, minimal medium, Relative fitness score: 0.953 PMID:18622397
- MET18: null, competitive growth, minimal medium, Relative fitness score: 0.875 PMID:18622397
- MET22: null, systematic mutation set, synthetic medium (minimal +his/leu/ura medium) PMID:12140549; null, homozygous diploid, competitive growth, YPD, Relative fitness score: 0.915 PMID:15716499; null, competitive growth, minimal medium, Relative fitness score: 0.787 PMID:18622397; 5 more
- MET28: null, competitive growth, minimal medium, Relative fitness score: 0.997 PMID:18622397; null, homozygous diploid, competitive growth, synthetic complete medium (SC) PMID:23103169
- MET3: null, systematic mutation set, synthetic medium (minimal +his/leu/ura medium) PMID:12140549; null, homozygous diploid, competitive growth, conditions that mimic Phase II of a batch fermentation (equi PMID:24040173
- MET30: reduction of function, competitive growth, minimal medium, Relative fitness score: 0.999 PMID:18622397
- MET31: null, competitive growth, minimal medium, Relative fitness score: 0.996 PMID:18622397
- MET32: null, systematic mutation set, alkaline conditions (pH 8) PMID:12140549; null, competitive growth, minimal medium, Relative fitness score: 0.956 PMID:18622397; null, homozygous diploid, competitive growth, YPD PMID:23103169; 1 more
- MET4: reduction of function, competitive growth, minimal medium, Relative fitness score: 0.993 PMID:18622397
- MET5: null, systematic mutation set, synthetic medium (minimal +his/leu/ura medium) PMID:12140549; null, competitive growth, minimal medium, Relative fitness score: 0.986 PMID:18622397; null, homozygous diploid, competitive growth, synthetic complete medium (SC) PMID:23103169
- MET6: null, systematic mutation set, synthetic medium (minimal +his/leu/ura medium) PMID:12140549; null, competitive growth, minimal medium, Relative fitness score: 0.956 PMID:18622397
- MET7: null, homozygous diploid, competitive growth, YPD, Relative fitness score: 0.952 PMID:15716499
- MET8: null, homozygous diploid, competitive growth, synthetic complete medium (SC) PMID:23103169
- MEU1: null, competitive growth, minimal medium, Relative fitness score: 0.977 PMID:18622397
- MEX67: null, heterozygous diploid, competitive growth, YPD, Relative fitness score: 0.955 PMID:15716499; reduction of function, competitive growth, minimal medium, Relative fitness score: 0.992 PMID:18622397; overexpression, competitive growth, decreased abundance within the barFLEX overexpression collection arrayed after 20 generations of poo PMID:23050238
- MF(ALPHA)1: null, competitive growth, minimal medium, Relative fitness score: 0.999 PMID:18622397
- MF(ALPHA)2: null, competitive growth, minimal medium, Relative fitness score: 0.982 PMID:18622397
- MFA1: null, systematic mutation set, synthetic medium (synthetic complete - thr medium) PMID:12140549
- MFB1: null, competitive growth, minimal medium, Relative fitness score: 0.966 PMID:18622397; null, homozygous diploid, competitive growth, rich medium (YPD) w/6% ethanol (ETH) PMID:23103169
- MFM1: null, competitive growth, minimal medium, Relative fitness score: 0.999 PMID:18622397; null, homozygous diploid, competitive growth, glycerol medium (YPG) PMID:23103169; null, homozygous diploid, competitive growth, synthetic oak exudate medium (OAK) PMID:23103169
- MFT1: null, homozygous diploid, competitive growth, YPD (16 h) PMID:16738548; null, homozygous diploid, competitive growth, YPD PMID:23103169; null, homozygous diploid, competitive growth, rich medium (YPD) w/6% ethanol (ETH) PMID:23103169; 3 more
- MGA1 (Mga1p): overexpression, competitive growth, decreased abundance within the barFLEX overexpression collection arrayed after 20 generations of poo PMID:23050238
- MGA2: null, systematic mutation set, alkaline conditions (pH 8) PMID:12140549; overexpression, competitive growth, decreased abundance within the barFLEX overexpression collection arrayed after 20 generations of poo PMID:23050238; null, homozygous diploid, competitive growth, glycerol medium (YPG) PMID:23103169; 1 more
- MGE1: reduction of function, competitive growth, minimal medium, Relative fitness score: 0.975 PMID:18622397
- MGL2: null, competitive growth, minimal medium, Relative fitness score: 0.999 PMID:18622397
- MGM1: null, homozygous diploid, competitive growth, YPD, Relative fitness score: 0.781 PMID:15716499; null, homozygous diploid, competitive growth, YPD PMID:23103169; null, homozygous diploid, competitive growth, glycerol medium (YPG) PMID:23103169; 2 more
- MGM101: null, homozygous diploid, competitive growth, YPD, Relative fitness score: 0.903 PMID:15716499; null, homozygous diploid, competitive growth, YPD (16 h) PMID:16738548; null, homozygous diploid, competitive growth, YPD PMID:23103169; 3 more
- MGR1: null, homozygous diploid, competitive growth, glycerol medium (YPG) PMID:23103169; null, homozygous diploid, competitive growth, rich medium (YPD) w/6% ethanol (ETH) PMID:23103169
- MGR2: null, systematic mutation set, synthetic medium (minimal +his/leu/ura medium) PMID:12140549; null, homozygous diploid, competitive growth, YPD (16 h) PMID:16738548; null, competitive growth, minimal medium, Relative fitness score: 0.894 PMID:18622397; 3 more
- MGR3: null, competitive growth, minimal medium, Relative fitness score: 0.948 PMID:18622397
- MGS1: null, competitive growth, minimal medium, Relative fitness score: 0.997 PMID:18622397
- MHP1: null, competitive growth, minimal medium, Relative fitness score: 0.969 PMID:18622397
- MHR1 (mitochondrial 54S ribosomal protein mL67 MHR1): null, homozygous diploid, competitive growth, YPD, Relative fitness score: 0.865 PMID:15716499; null, homozygous diploid, competitive growth, YPD PMID:23103169; null, homozygous diploid, competitive growth, glycerol medium (YPG) PMID:23103169; 3 more
- MIA40: reduction of function, competitive growth, minimal medium, Relative fitness score: 0.994 PMID:18622397
- MIC12: null, competitive growth, minimal medium, Relative fitness score: 0.995 PMID:18622397
- MIC19: null, competitive growth, minimal medium, Relative fitness score: 0.97 PMID:18622397; null, homozygous diploid, competitive growth, glycerol medium (YPG) PMID:23103169; null, homozygous diploid, competitive growth, rich medium (YPD) w/6% ethanol (ETH) PMID:23103169
- MIC27 (Mic27p): null, competitive growth, minimal medium, Relative fitness score: 0.978 PMID:18622397
- MIC60: null, competitive growth, minimal medium, Relative fitness score: 0.933 PMID:18622397; null, homozygous diploid, competitive growth, glycerol medium (YPG) PMID:23103169; null, homozygous diploid, competitive growth, rich medium (YPD) w/6% ethanol (ETH) PMID:23103169; 1 more
- MID1: null, competitive growth, minimal medium, Relative fitness score: 0.974 PMID:18622397; null, homozygous diploid, competitive growth, synthetic complete medium (SC) PMID:23103169; null, homozygous diploid, competitive growth, synthetic oak exudate medium (OAK) PMID:23103169
- MID2: overexpression, competitive growth, decreased abundance within the barFLEX overexpression collection arrayed after 20 generations of poo PMID:23050238; null, homozygous diploid, competitive growth, rich medium (YPD) w/6% ethanol (ETH) PMID:23103169; null, homozygous diploid, competitive growth, synthetic complete medium (SC) PMID:23103169; 1 more
- MIF2: overexpression, competitive growth, decreased abundance within the barFLEX overexpression collection arrayed after 20 generations of poo PMID:23050238
- MIG1: null, competitive growth, minimal medium, Relative fitness score: 0.921 PMID:18622397; null, homozygous diploid, competitive growth, synthetic complete medium (SC) PMID:23103169
- MIG3: null, homozygous diploid, competitive growth, YPD, Relative fitness score: 0.804 PMID:15716499; null, homozygous diploid, competitive growth, YPD (16 h) PMID:16738548; null, competitive growth, minimal medium, Relative fitness score: 0.966 PMID:18622397
- MIH1: null, competitive growth, minimal medium, Relative fitness score: 0.989 PMID:18622397; null, homozygous diploid, competitive growth, synthetic oak exudate medium (OAK) PMID:23103169
- MIL1: null, competitive growth, minimal medium, Relative fitness score: 0.961 PMID:18622397
- MIM1: reduction of function, competitive growth, minimal medium, Relative fitness score: 0.998 PMID:18622397
- MIP1 (DNA-directed DNA polymerase gamma MIP1): null, homozygous diploid, competitive growth, YPD PMID:23103169; null, homozygous diploid, competitive growth, glycerol medium (YPG) PMID:23103169; null, homozygous diploid, competitive growth, rich medium (YPD) w/6% ethanol (ETH) PMID:23103169; 1 more
- MIR1: null, homozygous diploid, competitive growth, YPD, Relative fitness score: 0.958 PMID:15716499; null, homozygous diploid, competitive growth, YPD (16 h) PMID:16738548; null, competitive growth, minimal medium, Relative fitness score: 0.973 PMID:18622397; 4 more
- MIS1: null, competitive growth, minimal medium, Relative fitness score: 0.991 PMID:18622397; null, homozygous diploid, competitive growth, glycerol medium (YPG) PMID:23103169
- MIT1: null, systematic mutation set, synthetic complete medium (SC) PMID:12140549; null, systematic mutation set, synthetic medium (synthetic complete - lys medium) PMID:12140549; null, systematic mutation set, synthetic medium (synthetic complete - trp medium) PMID:12140549
- MIY2: null, competitive growth, minimal medium, Relative fitness score: 0.999 PMID:18622397
- MKC7: null, competitive growth, minimal medium, Relative fitness score: 0.96 PMID:18622397; null, homozygous diploid, competitive growth, YPD PMID:23103169; null, homozygous diploid, competitive growth, glycerol medium (YPG) PMID:23103169; 2 more
- MKK1: null, competitive growth, minimal medium, Relative fitness score: 0.994 PMID:18622397; null, homozygous diploid, competitive growth, synthetic oak exudate medium (OAK) PMID:23103169
- MKK2: null, homozygous diploid, competitive growth, synthetic complete medium (SC) PMID:23103169
- MKS1: null, competitive growth, minimal medium, Relative fitness score: 0.995 PMID:18622397; overexpression, competitive growth, decreased abundance within the barFLEX overexpression collection arrayed after 20 generations of poo PMID:23050238; null, homozygous diploid, competitive growth, YPD PMID:23103169; 3 more
- MKT1: null, competitive growth, minimal medium, Relative fitness score: 0.995 PMID:18622397
- MLC2: null, competitive growth, minimal medium, Relative fitness score: 0.977 PMID:18622397
- MLF3: null, homozygous diploid, competitive growth, rich medium (YPD) w/6% ethanol (ETH) PMID:23103169; null, homozygous diploid, competitive growth, synthetic complete medium (SC) PMID:23103169
- MLH1: null, competitive growth, minimal medium, Relative fitness score: 0.904 PMID:18622397
- MLO127: null, competitive growth, minimal medium, Relative fitness score: 0.988 PMID:18622397
- MLO50: null, competitive growth, minimal medium, Relative fitness score: 0.965 PMID:18622397
- MLP1: null, competitive growth, minimal medium, Relative fitness score: 0.956 PMID:18622397; null, homozygous diploid, competitive growth, YPD PMID:23103169
- MLS1: null, competitive growth, minimal medium, Relative fitness score: 0.986 PMID:18622397
- MME1: null, competitive growth, minimal medium, Relative fitness score: 0.894 PMID:18622397; overexpression, competitive growth, decreased abundance within the barFLEX overexpression collection arrayed after 20 generations of poo PMID:23050238; null, homozygous diploid, competitive growth, rich medium (YPD) w/6% ethanol (ETH) PMID:23103169
- MMM1 (ERMES complex subunit MMM1): null, homozygous diploid, competitive growth, YPD, Relative fitness score: 0.818 PMID:15716499; null, competitive growth, minimal medium, Relative fitness score: 0.823 PMID:18622397; null, homozygous diploid, competitive growth, YPD PMID:23103169; 4 more
- MMO1: null, competitive growth, minimal medium, Relative fitness score: 0.994 PMID:18622397; null, homozygous diploid, competitive growth, synthetic complete medium (SC) PMID:23103169; null, homozygous diploid, competitive growth, conditions that mimic Phase II of a batch fermentation (equi PMID:24040173
- MMR1: null, homozygous diploid, competitive growth, YPD, Relative fitness score: 0.933 PMID:15716499; null, homozygous diploid, competitive growth, YPD (16 h) PMID:16738548; null, competitive growth, minimal medium, Relative fitness score: 0.753 PMID:18622397; 4 more
- MMS1: null, homozygous diploid, competitive growth, YPD, Relative fitness score: 0.872 PMID:15716499; null, homozygous diploid, competitive growth, YPD (16 h) PMID:16738548; null, competitive growth, minimal medium, Relative fitness score: 0.845 PMID:18622397; 5 more
- MMS2: null, competitive growth, minimal medium, Relative fitness score: 0.981 PMID:18622397; null, homozygous diploid, competitive growth, synthetic oak exudate medium (OAK) PMID:23103169
- MMS22: null, homozygous diploid, competitive growth, YPD, Relative fitness score: 0.889 PMID:15716499; null, competitive growth, minimal medium, Relative fitness score: 0.979 PMID:18622397; null, homozygous diploid, competitive growth, YPD PMID:23103169; 4 more
- MMS4: null, homozygous diploid, competitive growth, YPD (16 h) PMID:16738548; null, competitive growth, minimal medium, Relative fitness score: 0.951 PMID:18622397; null, homozygous diploid, competitive growth, YPD PMID:23103169; 2 more
- MMT1: null, competitive growth, minimal medium, Relative fitness score: 0.988 PMID:18622397
- MMT2: null, homozygous diploid, competitive growth, rich medium (YPD) w/6% ethanol (ETH) PMID:23103169
- MND2: null, competitive growth, minimal medium, Relative fitness score: 0.997 PMID:18622397
- MNE1 (Mne1p): null, competitive growth, minimal medium, Relative fitness score: 0.966 PMID:18622397; null, homozygous diploid, competitive growth, YPD PMID:23103169; null, homozygous diploid, competitive growth, glycerol medium (YPG) PMID:23103169; 2 more
- MNL1: null, homozygous diploid, competitive growth, synthetic oak exudate medium (OAK) PMID:23103169
- MNL2: null, competitive growth, minimal medium, Relative fitness score: 0.991 PMID:18622397; overexpression, competitive growth, decreased abundance within the barFLEX overexpression collection arrayed after 20 generations of poo PMID:23050238; null, homozygous diploid, competitive growth, synthetic oak exudate medium (OAK) PMID:23103169
- MNN1: null, homozygous diploid, competitive growth, synthetic complete medium (SC) PMID:23103169
- MNN10: null, homozygous diploid, competitive growth, YPD, Relative fitness score: 0.928 PMID:15716499; null, competitive growth, minimal medium, Relative fitness score: 0.665 PMID:18622397; null, homozygous diploid, competitive growth, YPD PMID:23103169; 4 more
- MNN11: null, homozygous diploid, competitive growth, YPD, Relative fitness score: 0.888 PMID:15716499; null, homozygous diploid, competitive growth, YPD PMID:23103169; null, homozygous diploid, competitive growth, glycerol medium (YPG) PMID:23103169; 3 more
- MNN2: null, homozygous diploid, competitive growth, YPD, Relative fitness score: 0.964 PMID:15716499; null, homozygous diploid, competitive growth, YPD PMID:23103169; null, homozygous diploid, competitive growth, synthetic complete medium (SC) PMID:23103169; 1 more
- MNN4: null, homozygous diploid, competitive growth, synthetic oak exudate medium (OAK) PMID:23103169
- MNN9: null, homozygous diploid, competitive growth, YPD, Relative fitness score: 0.916 PMID:15716499
- MNP1: reduction of function, competitive growth, minimal medium, Relative fitness score: 0.992 PMID:18622397
- MNR2 (putative Mg(2+) transporter MNR2): null, competitive growth, minimal medium, Relative fitness score: 0.792 PMID:18622397
- MNS1: null, competitive growth, minimal medium, Relative fitness score: 0.991 PMID:18622397
- MNT2: null, competitive growth, minimal medium, Relative fitness score: 0.997 PMID:18622397
- MNT3: null, homozygous diploid, competitive growth, synthetic oak exudate medium (OAK) PMID:23103169
- MNT4: null, competitive growth, minimal medium, Relative fitness score: 0.963 PMID:18622397
- MOD5: null, systematic mutation set, synthetic medium (synthetic complete - lys medium) PMID:12140549; null, systematic mutation set, synthetic medium (synthetic complete - trp medium) PMID:12140549; null, competitive growth, minimal medium, Relative fitness score: 0.985 PMID:18622397; 3 more
- MOG1: null, homozygous diploid, competitive growth, YPD, Relative fitness score: 0.902 PMID:15716499; null, homozygous diploid, competitive growth, YPD (16 h) PMID:16738548; null, competitive growth, minimal medium, Relative fitness score: 0.854 PMID:18622397; 5 more
- MON1: null, competitive growth, minimal medium, Relative fitness score: 0.783 PMID:18622397; null, homozygous diploid, competitive growth, YPD PMID:23103169; null, homozygous diploid, competitive growth, glycerol medium (YPG) PMID:23103169; 3 more
- MON2: null, homozygous diploid, competitive growth, YPD, Relative fitness score: 0.847 PMID:15716499; null, competitive growth, minimal medium, Relative fitness score: 0.889 PMID:18622397; overexpression, competitive growth, decreased abundance within the barFLEX overexpression collection arrayed after 20 generations of poo PMID:23050238; 5 more
- MOT2: null, homozygous diploid, competitive growth, YPD, Relative fitness score: 0.876 PMID:15716499; null, homozygous diploid, competitive growth, YPD PMID:23103169; null, homozygous diploid, competitive growth, glycerol medium (YPG) PMID:23103169; 3 more
- MOT3: null, systematic mutation set, synthetic medium (synthetic complete - lys medium) PMID:12140549; null, systematic mutation set, synthetic medium (synthetic complete - trp medium) PMID:12140549; null, competitive growth, minimal medium, Relative fitness score: 0.971 PMID:18622397; 3 more
- MPC1: null, competitive growth, minimal medium, Relative fitness score: 0.994 PMID:18622397; null, homozygous diploid, competitive growth, synthetic complete medium (SC) PMID:23103169; null, homozygous diploid, competitive growth, synthetic oak exudate medium (OAK) PMID:23103169
- MPC2: null, homozygous diploid, competitive growth, synthetic complete medium (SC) PMID:23103169
- MPC3: null, homozygous diploid, competitive growth, glycerol medium (YPG) PMID:23103169
- MPE1: reduction of function, competitive growth, minimal medium, Relative fitness score: 0.998 PMID:18622397
- MPH1: null, competitive growth, minimal medium, Relative fitness score: 0.984 PMID:18622397
- MPM1 (Mpm1p): null, homozygous diploid, competitive growth, rich medium (YPD) w/6% ethanol (ETH) PMID:23103169
- MPO1: null, competitive growth, minimal medium, Relative fitness score: 0.988 PMID:18622397; null, homozygous diploid, competitive growth, synthetic oak exudate medium (OAK) PMID:23103169
- MPP6: null, competitive growth, minimal medium, Relative fitness score: 0.984 PMID:18622397; null, homozygous diploid, competitive growth, YPD PMID:23103169; null, homozygous diploid, competitive growth, rich medium (YPD) w/6% ethanol (ETH) PMID:23103169; 1 more
- MPS2: overexpression, competitive growth, decreased abundance within the barFLEX overexpression collection arrayed after 20 generations of poo PMID:23050238
- MRC1: null, competitive growth, minimal medium, Relative fitness score: 0.899 PMID:18622397; null, homozygous diploid, competitive growth, synthetic oak exudate medium (OAK) PMID:23103169
- MRE11: null, homozygous diploid, competitive growth, YPD, Relative fitness score: 0.844 PMID:15716499; null, competitive growth, minimal medium, Relative fitness score: 0.55 PMID:18622397; null, homozygous diploid, competitive growth, YPD PMID:23103169; 3 more
- MRF1: null, homozygous diploid, competitive growth, YPD, Relative fitness score: 0.881 PMID:15716499
- MRH4: null, homozygous diploid, competitive growth, YPD, Relative fitness score: 0.86 PMID:15716499; null, homozygous diploid, competitive growth, YPD (16 h) PMID:16738548; overexpression, competitive growth, decreased abundance within the barFLEX overexpression collection arrayed after 20 generations of poo PMID:23050238; 4 more
- MRI1: null, competitive growth, minimal medium, Relative fitness score: 0.979 PMID:18622397
- MRL1: null, systematic mutation set, synthetic complete medium (SC) PMID:12140549
- MRM1: null, homozygous diploid, competitive growth, YPD, Relative fitness score: 0.839 PMID:15716499; null, homozygous diploid, competitive growth, YPD (16 h) PMID:16738548; null, homozygous diploid, competitive growth, YPD PMID:23103169; 3 more
- MRM2 (21S rRNA (uridine2791-2'-O) methyltransferase): null, homozygous diploid, competitive growth, YPD (16 h) PMID:16738548; null, competitive growth, minimal medium, Relative fitness score: 0.987 PMID:18622397; null, homozygous diploid, competitive growth, YPD PMID:23103169; 3 more
- MRN1 (Mrn1p): null, competitive growth, minimal medium, Relative fitness score: 0.962 PMID:18622397
- MRP1: null, homozygous diploid, competitive growth, YPD, Relative fitness score: 0.699 PMID:15716499; null, homozygous diploid, competitive growth, YPD (16 h) PMID:16738548; null, homozygous diploid, competitive growth, YPD PMID:23103169; 3 more
- MRP13: null, competitive growth, minimal medium, Relative fitness score: 0.965 PMID:18622397; null, homozygous diploid, competitive growth, glycerol medium (YPG) PMID:23103169
- MRP17: null, homozygous diploid, competitive growth, YPD, Relative fitness score: 0.803 PMID:15716499; null, homozygous diploid, competitive growth, YPD PMID:23103169; null, homozygous diploid, competitive growth, glycerol medium (YPG) PMID:23103169; 3 more
- MRP2: null, homozygous diploid, competitive growth, YPD, Relative fitness score: 0.896 PMID:15716499; null, homozygous diploid, competitive growth, YPD (16 h) PMID:16738548; null, homozygous diploid, competitive growth, YPD PMID:23103169; 3 more
- MRP20: null, heterozygous diploid, competitive growth, YPD, Relative fitness score: 0.975 PMID:15716499; null, homozygous diploid, competitive growth, YPD, Relative fitness score: 0.783 PMID:15716499; null, homozygous diploid, competitive growth, YPD PMID:23103169; 4 more
- MRP21: null, homozygous diploid, competitive growth, YPD, Relative fitness score: 0.858 PMID:15716499; null, homozygous diploid, competitive growth, YPD (16 h) PMID:16738548; null, homozygous diploid, competitive growth, YPD PMID:23103169; 3 more
- MRP35: null, competitive growth, minimal medium, Relative fitness score: 0.988 PMID:18622397
- MRP49: null, competitive growth, minimal medium, Relative fitness score: 0.975 PMID:18622397; null, homozygous diploid, competitive growth, glycerol medium (YPG) PMID:23103169; null, homozygous diploid, competitive growth, rich medium (YPD) w/6% ethanol (ETH) PMID:23103169
- MRP51: null, homozygous diploid, competitive growth, YPD, Relative fitness score: 0.795 PMID:15716499; null, homozygous diploid, competitive growth, YPD (16 h) PMID:16738548; null, homozygous diploid, competitive growth, YPD PMID:23103169; 3 more
- MRP7: null, homozygous diploid, competitive growth, YPD, Relative fitness score: 0.836 PMID:15716499; null, homozygous diploid, competitive growth, YPD PMID:23103169; null, homozygous diploid, competitive growth, glycerol medium (YPG) PMID:23103169; 2 more
- MRPL1: null, competitive growth, minimal medium, Relative fitness score: 0.98 PMID:18622397; null, homozygous diploid, competitive growth, glycerol medium (YPG) PMID:23103169; null, homozygous diploid, competitive growth, rich medium (YPD) w/6% ethanol (ETH) PMID:23103169
- MRPL10: null, homozygous diploid, competitive growth, YPD, Relative fitness score: 0.803 PMID:15716499; null, competitive growth, minimal medium, Relative fitness score: 0.993 PMID:18622397; null, homozygous diploid, competitive growth, YPD PMID:23103169; 4 more
